Organism: Homo sapiens
Source: DisGeNET, curated associations
Class: Disease or Syndrome

Associated genes (4):
- LMNA (lamin A/C): score 0.33; CTD; 1 papers
- SCN10A (sodium voltage-gated channel alpha subunit 10): score 0.32; CTD; 1 papers
- CACNA1D (calcium voltage-gated channel subunit alpha1 D): score 0.30; CTD; 1 papers
- KCNJ5 (potassium inwardly rectifying channel subfamily J member 5): score 0.30; CTD; 1 papers

Disease: Heart Block
UMLS: C0018794
